# V1L.p

Organism: Caenorhabditis elegans
Source: WormBase anatomy annotations

post-embryonic cell of pedigree V1L.p

Genes expressed here (3):
- egl-18 (Putative transcription factor egl-18): WBPaper00053295
- elt-1 (GATA-type domain-containing protein;Transcription factor elt-1): WBPaper00053295
- mcm-4 (DNA replication licensing factor mcm-4): WBPaper00037904

Identifier: WBbt:0007390
Parent terms: is a post-embryonic cell
